# Hypoplasia of the optic nerve

Organism: Homo sapiens
Source: DisGeNET, all sources
Class: Disease or Syndrome

Score 0.3 or more (2):
HESX1, PAX6

Score 0.1 to 0.3 (52):
CASK ALDH1A3 OTX2 CENPF COL4A1 COL4A2 DHCR7 DNMT3A FKTN FOXE3 GLI2 MEF2C SIX6 PEX1 PPP1CB MAP2K2 SON SOX2 WT1 RNF113A TUBA1A CDK13 HERC2 LARGE1 KIF14
MED12 TUBB3 POMT1 PUF60 RTTN AUTS2 ANKRD11 GMPPB POMT2 MBTPS2 TUBA8 NDE1 ATAD3A FANCI POMGNT1 RALGAPB GATAD2B FKRP RNASEH2B SRD5A3 POMK RNF135 TICRR B3GALNT2 PTF1A
KIF7 CRPPA

Score below 0.1, mostly text-mined (5):
- ATOH7 (atonal bHLH transcription factor 7)
- LAMB2 (laminin subunit beta 2)
- POMC (proopiomelanocortin)
- SLC25A1 (solute carrier family 25 member 1)
- SALL4 (spalt like transcription factor 4)

UMLS: C0338502
